Elevated urinary indoleacetic acid level
Homo sapiens, Human Phenotype Ontology gene annotations

The amount of indoleacetic acid in the urine, normalized for urine concentration, is above the upper limit of normal.

Identifier: HP:6000332
Parent terms: is a Elevated urinary carboxylic acid

Genes with this phenotype in their diseases (1):
- SLC6A19 (solute carrier family 6 member 19): Hartnup disease (OMIM:234500, 2/2)
